Gene set: swr1 complex
Species: Homo sapiens
Database: Harmonizome dataset COMPARTMENTS Curated Protein Localization Evidence Scores
Description: A multisubunit protein complex that is involved in chromatin remodeling. It is required for the incorporation of the histone variant H2AZ into chromatin. In S. cerevisiae, the complex contains Swr1p, a Swi2/Snf2-related ATPase, and 12 additional subunits. (Gene Ontology, GO_0000812)
Set type: cellular component
Association: protein-cellular component associations by integrating evidence from manual literature curation
Measurement: association by literature curation

Genes (8):
- ANP32E (acidic nuclear phosphoprotein 32 family member E)
- BRD8 (bromodomain containing 8)
- TRRAP (transformation/transcription domain associated protein)
- RUVBL1 (RuvB like AAA ATPase 1)
- RUVBL2 (RuvB like AAA ATPase 2)
- KAT5 (lysine acetyltransferase 5)
- EP400 (E1A binding protein p400)
- ING3 (inhibitor of growth family member 3)
